# Miura syndrome

Organism: Homo sapiens
Source: Enrichr library Rare Diseases GeneRIF ARCHS4 Predictions
Set type: genes associated with a disease
Resource: https://www.ncbi.nlm.nih.gov/gene/about-generif

Genes (200):
ABCC1, ABCD1, ABTB2, ACOD1, ACSL1, ADGRE2, ADORA2A, AMPD3, AP5B1, ARAP1, ARHGAP31, ARHGEF11, ARHGEF2, ATP13A3, B4GALT5, BCL3, C1QC, CCL3, CCL3L3, CCR5, CCRL2, CD163, CD274, CD4, CD68,
CDKN1A, CEBPB, CFLAR, CHMP4B, CHPF2, CHST11, CLCF1, CMPK2, CSF3, CTSB, CTSZ, CXCL2, CXCL3, CXCL8, CYP27B1, DENND5A, DHX58, DNM2, DOT1L, DRAM1, DSE, DUSP5, EHBP1L1, EHD1, ELF4,
ELL, EMILIN2, EPOP, FBRS, FCGRT, FFAR3, FLVCR2, FMNL3, FNIP2, FOLR2, FOSL2, FURIN, GADD45B, GAK, GBP1, GBP2, GNAI2, GPR132, GPR137B, GPR84, GRAMD1A, GRINA, GRN, HCK, HELZ2,
HIVEP2, ICAM1, IER3, IFIH1, IFIT3, IGF2R, IL10, IL10RA, IL15RA, IL1B, IL1RN, IL27, IL6, INSIG1, IRAK2, KCNN4, KDM6B, KMO, LACTB, LAMP1, LILRB1, LILRB2, LILRB4, LILRB5, LRP1,
MAFG, MAN2B1, MAP2K3, MAPKAPK2, METRNL, MGAT1, MICALL1, MMP14, MMP19, MMP9, MOB3C, MSC, MX2, MYO9B, N4BP1, NCOR2, NEURL3, NFKB1, NFKB2, NFKBIE, NINJ1, NIPAL4, NOTCH2, OASL, OGFR,
OGFRL1, OSCAR, PDCD1LG2, PFKFB3, PICALM, PIK3R5, PILRA, PIM3, PLAUR, PLEKHM2, PLEKHO1, PML, PPARD, PPP1R18, PSAP, PTGS2, PTPN1, PTX3, RAB35, RAB7B, RAPGEF1, RASL11A, RELB, RIPK1, RNF19B,
SAMD4A, SBNO2, SDF4, SERPINB2, SIGLEC1, SIRPA, SLAMF1, SLAMF7, SLC15A3, SLC2A6, SLC43A2, SNX9, SOCS1, SOCS3, SOD2, SPHK1, SPSB1, SQOR, SRC, STAB1, STAT5A, STK40, STX11, TBC1D2B, TGFB1,
TICAM1, TLN1, TLR2, TMEM127, TMEM63B, TNF, TNFAIP2, TNFAIP8, TNFRSF1B, TNFSF9, TNIP1, TNIP3, TOM1, TRAF1, TRAPPC10, TRIM25, TRIP10, TYMP, UNC93B1, USP12, ZC3H12A, ZFYVE26, ZNF710, ZNFX1, ZSWIM8
